Organism: Macaca mulatta
Source: Gene Ontology annotations
Aspect: biological process
Evidence codes: IEA electronic annotation

Genes annotated directly (2):
- IGF2 (insulin like growth factor 2): involved in, IEA
- SMO (smoothened, frizzled class receptor): involved in, IEA

Further genes annotated to more specific terms (14):
- ACACB (acetyl-CoA carboxylase beta)
- BMP10 (bone morphogenetic protein 10)
- BMPR1A (bone morphogenetic protein receptor type 1A)
- EDN1 (endothelin 1)
- ERBB4 (erb-b2 receptor tyrosine kinase 4)
- GLI1 (GLI family zinc finger 1)
- IGF1 (insulin like growth factor 1)
- NOTCH1 (notch receptor 1)
- PROX1 (prospero homeobox 1)
- RBPJ (recombination signal binding protein for immunoglobulin kappa J region)
- TBX2 (T-box transcription factor 2)
- TBX20 (T-box transcription factor 20)
- YAP1 (Yes1 associated transcriptional regulator)
- ZFPM2 (zinc finger protein, FOG family member 2)

GO term: positive regulation of organ growth
Any process that activates or increases the frequency, rate or extent of growth of an organ of an organism.
Identifier: GO:0046622
Parent terms: is a regulation of organ growth; is a positive regulation of developmental growth; is a positive regulation of multicellular organismal process
Regulates: positively regulates organ growth
Child terms with annotated genes: positive regulation of heart growth (14)
